# negative regulation of cAMP/PKA signal transduction

Organism: Xenopus tropicalis
Source: Gene Ontology annotations
Aspect: biological process
Evidence codes: IBA biological aspect of ancestor

Any process that stops, prevents or reduces the frequency, rate or extent of cAMP/PKA signal transduction.

Genes annotated directly: involved in, IBA (21):
- pde8a (phosphodiesterase 8A)
- pde8b (phosphodiesterase 8B)
- pde4b (phosphodiesterase 4B)
- pde7b (phosphodiesterase 7B)
- pde6b (phosphodiesterase 6B)
- pde3a (phosphodiesterase 3A)
- pde5a (phosphodiesterase 5A)
- pde9a (phosphodiesterase 9A)
- pde1a (phosphodiesterase 1A)
- pde1b (phosphodiesterase 1B)
- pde9al (phosphodiesterase 9A like)
- pde1c (phosphodiesterase 1C)
- pde4c (phosphodiesterase 4C)
- pde4a (phosphodiesterase 4A)
- pde6a (phosphodiesterase 6A)
- pde10a (phosphodiesterase 10A)
- pde3b (phosphodiesterase 3B)
- pde2a (phosphodiesterase 2A)
- pde7a (phosphodiesterase 7A)
- pde4d (phosphodiesterase 4D)
- pde6c (phosphodiesterase 6C)

Identifier: GO:0141162
Synonyms: negative regulation of cAMP/PKA signaling
Parent terms: is a regulation of cAMP/PKA signal transduction; is a negative regulation of intracellular signal transduction
Regulates: negatively regulates cAMP/PKA signal transduction
